# peptidyl-threonine autophosphorylation (GO:1990443)

Organism: Mus musculus
Source: miEAA, GO Annotations indirect mature

microRNAs (9):
mmu-miR-758-3p, mmu-miR-136-5p, mmu-miR-146b-5p, mmu-miR-148a-3p, mmu-miR-152-3p, mmu-miR-340-5p, mmu-miR-146a-5p, mmu-miR-541-5p, mmu-miR-148b-3p
